Organism: Danio rerio
Source: Gene Ontology annotations
Aspect: biological process
Evidence codes: IBA biological aspect of ancestor

Genes annotated directly (1):
- fam120b (family with sequence similarity 120 member B): involved in, IBA

GO term: peroxisome proliferator activated receptor signaling pathway
A nuclear receptor-mediated signaling pathway initiated by a ligand binding to an intracellular peroxisome proliferator activated receptor (alpha, beta or gamma) of the nuclear receptor protein family, and ending with regulation of a downstream cellular process, e.g. transcription.
Identifier: GO:0035357
Synonyms: peroxisome proliferator activated receptor signalling pathway; peroxisome proliferator-activated receptor signaling pathway; PPAR signaling pathway
Parent terms: is a nuclear receptor-mediated signaling pathway
